endoplasmic reticulum organization
Mus musculus, miEAA, miRPathDB GO Biological process mature

microRNAs (4):
mmu-miR-16-5p mmu-miR-878-3p mmu-miR-1897-5p mmu-miR-378b
